HNF4A (hepatocyte nuclear factor 4 alpha)
Homo sapiens, ChEA3 tissue library, circulatory

Content: genes co-expressed with the factor in samples of this tissue

Co-expressed genes (300):
ZNF99, AC006509.7, RP11-354K4.1, BICDL2, SLC60A2P1, RPS13P2, ANKRD36BP1, WDR36, PDGFA, ABC13-47656900H15.1, RP1-190J20.2, PPM1N, RPS3AP46, APOOL, TTLL2, UBTFL9, CTD-2369P2.10, EEF1A1P31, RP11-113I24.1, TTC39C, SLC35F1, KB-1980E6.2, ARID3A, SLC25A48, OR7E162P,
ADH6, ARHGEF26, SLITRK2, SIX3, GJD2, HMGN2P17, PDZD7, AMER3, DCD, PCDHB1, PCDHA5, AC002429.5, FAM124A, RP13-93L13.2, UNGP1, GRIN2A, ZDHHC8BP, ITPRIPL1, LRTM1, RP5-928E24.4, KCNG4, CELF5, MYO3B, NOG, TTC22,
AC013474.4, CNDP1, ARF6, CNEP1R1, RP1-296G17.3, GCM1, DCAKD, Z97634.3, BTN3A2, LIN52, RP11-492D6.3, CHST5, MARCHF6, TBXA2R, NKX3-1, GBP1P1, OR9Q1, PLD5, MIXL1, AC073055.2, RP11-629F19.1, CNOT9, ADD2, CRB1, ANKS1B,
LYPD4, ZNF688, PCNX2, POTEI, MTHFD2P1, LLNLF-187D8.1, RP11-154D6.2, MIX23, CIROZ, MEFV, RP11-365F18.3, GRM3, GPR157, ARX, STK31, RP11-15G8.1, NCR1, RIC8B, ELAVL3, GGT6, LYPD5, PRRT2, SPATA17, EIF5AP2, HTATSF1P1,
NUTF2, PHACTR3, UBTFL11, OR51E2, PPIL6, KLHL35, FAR2P1, PGBD5, HOMER2, METTL2A, SULT1A1, IQCN, NEK8, TBX6, DCLRE1C, LRRC4C, PER2, FZD5, FAM76A, DLX6, CNOT7, SLC7A9, FFAR2, SENP7, PATJ,
SYT12, IFNL3P1, CCNB3P1, ZNF280B, RP11-617J18.1, SCYL3, RP11-358L22.2, RP11-480I12.9, ASB8, RIPPLY3, AC004386.4, AC091493.1, PLAG1, ZNF114, LGI1, RPL23AP87, C19orf67, NMD3, RP11-209M4.1, ZNF333, CTC-479C5.12, THRB, ASIC2, CRIPT, PNPLA1,
ZC3HAV1, ABC7-42418200C9.1, RAD52, AICDA, POU2F3, CACNA1E, KAT7, TBR1, AC013470.8, CEPT1, SLC25A45, RP11-24B13.2, KLHDC7A, RP11-451G4.2, CTD-2521M24.4, SLC17A8, CNR2, TDRD12, UPK3BL1, TCF24, CCT6B, G6PC2, PLEKHS1, TAT, PAN3,
LDLRAD1, EIF5AL1, RP11-401N16.2, SLC4A1, ARHGAP44, ZNF462, CTSW, VDAC1P8, ZNF268, PXYLP1, BCDIN3D, SLC3A1, ADAM29, OPRK1, CICP27, FUT2BP, FAM110D, AC083899.1, CEACAM22P, LCMT2, MTR, CCDC158, IBA57, ZNF2, SCAND3,
WNT3, TMEM68, SLC24A2, INPP5F, IGHVII-20-3, AC000367.1, AFMID, TCAM1P, FKBP1C, DPP6, ZBTB8B, GEMIN6, ONECUT3, ZNF285, MARCKSL1P2, FKBP9P1, DNAJA2, CFAP157, CAPN12, RP11-484L7.1, TPM4P1, BAP1, SYT14, CRIPTO3, MTND4P30,
ZNF284, BCL11A, AARS1P1, ABC12-47043100G14.2, ABHD17AP7, AC003958.6, AC004062.2, AC004866.1, AC005040.3, AC005042.1, AC005176.1, AC005176.3, AC005178.1, AC005626.3, AC005741.2, AC005777.3, AC005794.1, AC006070.12, AC006133.7, AC006328.1, AC006328.9, AC006335.10, AC006390.4, AC006499.9, AC007115.3,
AC007322.1, AC007322.3, AC007322.5, AC007742.3, AC007967.2, AC007967.4, AC008622.1, AC008641.1, AC008984.7, AC009161.1, LINC03052, AC009237.6, AC009477.7, AC009480.4, AC009491.1, AC009892.2, AC009947.5, AC009969.1, AC010086.5, AC010141.1, AC010141.6, AC010141.8, AC010154.2, AC010518.2, AC010518.3,
AC011233.2, AC011380.1, AC012005.2, AC012075.1, AC012363.1, AC013410.2, AC013442.1, AC015818.6, AC016734.1, AC018696.4, AC018880.1, AC018902.1, AC019185.3, AC022210.1, AC023274.4, AC023274.6, AC024082.3, AC026449.1, AC027124.2, AC027124.3, AC053503.2, AC055866.1, AC062016.3, AC063956.1, AC063956.2
